# NONHSAG049159

Organism: Homo sapiens
Source: miEAA, NPInter mature

microRNAs (18):
hsa-miR-103a-2-5p, hsa-miR-449a, hsa-miR-874-3p, hsa-miR-551a, hsa-miR-15b-5p, hsa-miR-16-1-3p, hsa-miR-424-5p, hsa-miR-34c-5p, hsa-miR-551b-5p, hsa-miR-491-3p, hsa-miR-34a-3p, hsa-miR-4306, hsa-miR-503-3p, hsa-miR-185-3p, hsa-miR-449b-3p, hsa-miR-195-3p, hsa-miR-186-3p, hsa-miR-497-3p
